Gene set: Conventional Dendritic cell - Kidney
Species: Homo sapiens
Database: Enrichr library HuBMAP ASCTplusB augmented 2022
Set type: marker genes of a cell type
Resource: https://hubmapconsortium.github.io/ccf-asct-reporter/

Genes (103):
ADGRE2, ADORA3, ARHGAP9, BIN2, C16orf54, C1QA, C1QB, C1QC, C5AR1, CCL14, CCR2, CCR5, CD1C, CD1E, CD2, CD300A, CD300LF, CD38, CD3E, CD48, CD84, CD86, CIITA, CLEC10A, CLEC12A,
CLEC7A, CLEC9A, CMKLR1, CSF2RA, CSF3R, CXCL9, CYTH4, DOK2, F13A1, FCER1A, FCGR2B, FCGR3A, FCN1, FGD2, FGR, FLT3, FOLR2, FPR1, FPR3, GAPT, GGTA1P, GIMAP5, GIMAP6, GIMAP8, GPR65,
GZMA, GZMK, HCK, HSH2D, IGSF6, IL12RB1, ITGAL, ITGAM, ITGAX, JAML, LAIR1, LCP2, LILRA5, LILRB2, LILRB4, LILRB5, LRRC25, LY86, MEFV, MNDA, MPEG1, MRC1, MS4A1, MS4A4A, MS4A6A,
MS4A7, MX2, MYO1F, MYO1G, NCF1, NCF4, NCKAP1L, NFAM1, PARVG, PSTPIP1, PTGIR, PTPRC, RNASE6, SELP, SIGLEC7, SLAMF1, SLC11A1, SNX20, STEAP4, TLR8, TMEM273, TNFRSF1B, TNFSF8, TYROBP, VSIG4,
WDFY4, XAF1, ZBP1
